Gene set: NCIH841
Species: Homo sapiens
Database: Harmonizome dataset CCLE Cell Line Gene Mutation Profiles
Description: disease: carcinoma; variant small cell lung cancer (lung primary) (Cell Line Ontology, CLO_0008122)
Set type: cell line
Association: gene-cell line associations by mutation of gene in cell line
Measurement: gene mutation by hybrid capture sequencing

Genes (95):
ADAM17, ADAM28, AKAP12, AKAP6, AKAP9, ALPK2, ATRX, BCL11A, C1QTNF12, CAD, CDK11B, CEP43, CHD1, CHD9, CLTCL1, CNTN6, COL18A1, CREB3L2, CSNK1A1, DDR2, DLC1, DNAH8, DYRK1A, EDN1, EIF2AK2,
EPHA6, FGFR3, FLI1, FMO4, GCNT2, GLI3, GRIA3, GRK6, GUCY2C, HECW1, HIF1A, HNF1A, HORMAD1, IL17RD, ILK, ITGB1, KLK7, KMT2C, LZTR1, MAML3, MAP2K1, MAP2K5, MAP3K1, MAP3K14, MAP3K6,
MCM3AP, MCM3AP-AS1, MECOM, MSH3, MTUS2, NCAM1, NFIA, NPM1, NR1H2, NTRK3, PAX3, PAXIP1, PCM1, PDE4DIP, PDIK1L, PER1, PGR, PI4K2A, PIP4K2A, POMK, PRKCH, PRKDC, PTPRD, RAPGEF2, RET,
RICTOR, RPS6KC1, SEPTIN3, SMARCA4, SORL1, SRPK1, STK25, STK31, STK40, STRADA, TAL1, TMEM123, TNFRSF11B, TOX, TP53, TP63, TRPS1, TSC1, VEGFC, ZMYM2
